Organism: Homo sapiens
Source: DSigDB
Evidence: approved drug, ChEMBL activity

Targets (5):
- EGFR (epidermal growth factor receptor)
- ERBB4 (erb-b2 receptor tyrosine kinase 4): Ki 25.12 nM
- ERBB2 (erb-b2 receptor tyrosine kinase 2): Ki 1.58 nM
- RET (ret proto-oncogene): Ki 1258.93 nM
- AURKB (aurora kinase B): Ki 1995.26 nM

Compound: Lapatinib
